Organism: Mus musculus
Source: TFLink, small- and large-scale evidence (part 2 of 3)

Targets, continued:
Gm26938, Gm26965, Gm27027, Gm28036, Gm28042, Gm28043, Gm28047, Gm28434, Gm28557, Gm29427, Gm29609, Gm3086, Gm3453, Gm3727, Gm382, Gm38392, Gm4131, Gm42420, Gm43302, Gm43552, Gm43638, Gm4787, Gm4861, Gm4922, Gm49486,
Gm5111, Gm5114, Gm525, Gm527, Gm6525, Gm7168, Gm7361, Gm7489, Gm7694, Gm8220, Gm826, Gm8369, Gm94, Gm973, Gm9817, Gm9903, Gm9936, Gm9944, Gm9996, Gmcl1, Gmds, Gmeb1, Gmeb2, Gmfg, Gmnc,
Gmnn, Gmppa, Gna11, Gnai1, Gnai2, Gnao1, Gnas, Gnat2, Gnb1, Gnb2, Gne, Gng12, Gng14, Gng2, Gng7, Gng8, Gngt1, Gngt2, Gnl2, Gnmt, Gnpat, Gnptg, Gnrh1, Golga1, Golga2,
Golgb1, Golim4, Golph3l, Gorasp2, Gosr1, Got1l1, Got2, Gp2, Gp6, Gpa33, Gpaa1, Gpat4, Gpatch1, Gpatch11, Gpatch3, Gpatch8, Gpbp1, Gpbp1l1, Gpc1, Gpd1, Gpd2, Gphr, Gpi1, Gpn3, Gpr139,
Gpr146, Gpr150, Gpr151, Gpr153, Gpr162, Gpr174, Gpr176, Gpr18, Gpr22, Gpr26, Gpr55, Gpr61, Gpr63, Gprc5c, Gpsm1, Gpsm2, Gpt2, Gpx4, Gpx7, Gramd1b, Gramd1c, Gramd2a, Gramd2b, Grb10, Grb14,
Grb2, Grb7, Greb1, Greb1l, Grem2, Grep1, Grhl1, Gria1, Grid2, Grid2ip, Grik2, Grin3a, Grin3b, Grina, Grip1, Grip2, Grk2, Grk4, Grk5, Grm5, Grm6, Grm7, Grn, Grpel1, Grsf1,
Grtp1, Gsdmc, Gsg1, Gsk3b, Gsr, Gss, Gsta2, Gsta5, Gstm4, Gstm5, Gstm7, Gsto1, Gsto2, Gstt1, Gstz1, Gtf2a1, Gtf2a2, Gtf2f2, Gtf2h1, Gtf2h3, Gtf2i, Gtf2ird1, Gtf2ird2, Gtf3a, Gtf3c2,
Gtf3c3, Gtf3c5, Gtf3c6, Gtpbp10, Gtpbp2, Gtsf1l, Guca2b, Gucy2f, Guf1, Gulo, Gulp1, Gykl1, Gzf1, Gzmd, Gzme, Gzmm, H13, H1f10, H1f3, H1f8, H2-Ab1, H2-DMa, H2-M10.3, H2-M2, H2-M3,
H2-Q6, H2-Q7, H2-T10, H2-T13, H2-T23, H2-T3, H2ab1, H2ac11, H2ac13, H2ac22, H2ac23, H2ac4, H2ac6, H2ac7, H2ac8, H2bc1, H2bc22, H2bc4, H2bc7, H3-3a, H3c1, H3c2, H4c1, H60b, H6pd,
Haao, Habp2, Hace1, Hacl1, Hadh, Hadha, Hadhb, Hal, Hand2, Hap1, Harbi1, Hars1, Hars2, Hat1, Haus2, Haus3, Haus4, Haus6, Haus8, Hba-x, Hbs1l, Hc, Hcfc1, Hcfc2, Hck,
Hcls1, Hcn3, Hcst, Hdac1, Hdac10, Hdac4, Hdac5, Hdc, Hdgfl3, Heatr1, Heatr3, Heatr6, Heatr9, Hectd2, Hectd3, Hectd4, Heg1, Helb, Hells, Helq, Helt, Helz, Helz2, Hemk1, Henmt1,
Hepacam2, Herc1, Hes5, Hesx1, Hexb, Hexd, Hexim2, Hfe, Hgf, Hhipl2, Hibadh, Hibch, Hic1, Hid1, Hif1a, Higd1a, Higd1b, Hikeshi, Hint3, Hip1, Hipk1, Hipk3, Hipk4, Hist1h2ap, Hivep3,
Hjurp, Hk1, Hmcn1, Hmgb2, Hmgn1, Hmgn3, Hmgxb4, Hmox1, Hnf1b, Hnmt, Hnrnpc, Hnrnpd, Hnrnpdl, Hnrnpf, Hnrnph1, Hnrnpk, Hnrnpl, Hnrnpll, Hnrnpm, Hnrnpr, Hnrnpu, Homer2, Homer3, Homez, Hook3,
Hopx, Hormad2, Hoxa11, Hoxa7, Hoxc12, Hoxc5, Hoxc6, Hoxc8, Hoxd1, Hoxd13, Hp1bp3, Hpca, Hpn, Hps1, Hps4, Hps5, Hpx, Hr, Hrk, Hs1bp3, Hs3st5, Hs6st1, Hsbp1, Hscb, Hsd11b1,
Hsd17b12, Hsd17b3, Hsd17b4, Hsd17b8, Hsd3b2, Hsd3b7, Hsf2bp, Hsp90aa1, Hsp90ab1, Hsp90b1, Hspa12a, Hspa14, Hspa5, Hspa9, Hspb7, Hspg2, Hsph1, Htr2b, Htr2c, Htr3b, Htra4, Huwe1, Hyal1, Hyal2, Hyal4,
Hyal5, Hykk, Hyls1, Hyou1, I0C0044D17Rik, Iah1, Iars1, Ica1, Ica1l, Icam4, Ice2, Ide, Idh1, Idh2, Idh3b, Ido2, Idua, Ier5l, Ifi202b, Ifit1bl1, Ifitm10, Ifitm7, Ifna12, Ifna5, Ifna7,
Ifnb1, Ifng, Ifnk, Ifnz, Ifrd1, Ifrd2, Ift122, Ift140, Ift172, Ift43, Ift46, Ift56, Ift57, Ift70a1, Ift70b, Ift74, Ift80, Ift81, Igbp1, Igdcc3, Igf1, Igf2, Igf2bp1, Igf2bp2, Igf2r,
Igfbp3, Igfbp4, Igfbp6, Igfbpl1, Igfn1, Ighv1-11, Ighv1-16, Ighv1-34, Ighv1-47, Ighv1-5, Ighv1-63, Ighv1-67, Ighv1-69, Ighv1-7, Ighv1-74, Ighv1-9, Ighv10-3, Ighv15-2, Ighv2-4, Ighv3-3, Ighv5-2, Ighv5-8, Ighv6-5, Ighv7-1, Ighv7-3,
Ighv8-12, Ighv8-2, Ighv9-3, Igkv1-35, Igkv1-88, Igkv10-94, Igkv12-38, Igkv14-111, Igkv14-126, Igkv18-36, Igkv19-93, Igkv2-112, Igkv3-2, Igkv4-78, Igkv4-79, Igkv4-90, Igkv5-37, Igkv5-39, Igkv6-14, Igkv6-15, Igkv6-23, Igkv8-19, Igkv8-28, Igll1, Iglv3,
Igsf11, Igsf3, Igsf9, Ikbip, Ikbke, Ikzf2, Ikzf4, Il11, Il17a, Il17b, Il17ra, Il19, Il1f9, Il1rap, Il1rl1, Il1rn, Il2, Il20ra, Il20rb, Il22ra2, Il23r, Il27ra, Il33, Il36rn, Il6st,
Il7, Ilf2, Ilkap, Imp4, Impa1, Impdh1, Impg2, Inafm1, Inca1, Ing4, Inhba, Inhbc, Inhbe, Inhca, Inip, Ino80c, Inpp1, Inpp4a, Inpp4b, Inpp5b, Inpp5d, Inpp5f, Inppl1, Ins2, Insc,
Insig2, Insl5, Insr, Ints10, Ints11, Ints13, Ints14, Ints2, Ints3, Ints5, Ints8, Invs, Ip6k1, Ipcef1, Ipmk, Ipo11, Ipo13, Ipo4, Ipo8, Ipo9, Ipp, Ippk, Iqank1, Iqcb1, Iqcg,
Iqch, Iqgap2, Iqgap3, Iqsec1, Irag1, Irag2, Irak2, Irak3, Irf3, Irf5, Irf7, Irf8, Irf9, Irgm1, Irgm2, Irx6, Isl2, Ist1, Itch, Itfg1, Itga8, Itga9, Itgad, Itgav, Itgb1,
Itgb1bp1, Itgb1bp2, Itgb2, Itgb2l, Itgb5, Itgbl1, Itih2, Itk, Itln1, Itm2c, Itpk1, Itpkc, Itpr2, Itpripl1, Itsn1, Itsn2, Ivd, Ivns1abp, Iyd, Jade1, Jak2, Jak3, Jakmip1, Jarid2, Jdp2,
Jkamp, Jmjd1c, Jmjd8, Josd2, Jph3, Jrk, Jsrp1, Junb, Jund, Jup, Kalrn, Kansl1, Kansl1l, Kat14, Kat2b, Kat5, Kat6a, Kat6b, Kat7, Katna1, Katnal2, Kazn, Kbtbd11, Kbtbd12, Kbtbd4,
Kbtbd7, Kcna7, Kcnab1, Kcnab2, Kcnb1, Kcnb2, Kcne1, Kcne3, Kcnh2, Kcnh3, Kcnip3, Kcnip4, Kcnj10, Kcnj13, Kcnj5, Kcnk16, Kcnk2, Kcnk3, Kcnma1, Kcnn4, Kcnq1, Kcnq2, Kcnq3, Kcnrg, Kcns1,
Kcnt1, Kcnt2, Kcnu1, Kcnv1, Kctd10, Kctd12, Kctd13, Kctd17, Kctd18, Kctd20, Kctd3, Kdelr1, Kdg4, Kdm1a, Kdm2b, Kdm4a, Kdm4c, Kdm5a, Kdr, Kdsr, Keg1, Khdc1c, Khdc4, Khdrbs1, Khk,
Kiaa0100, Kiaa1522, Kif13a, Kif13b, Kif14, Kif16b, Kif1a, Kif1c, Kif20a, Kif21b, Kif23, Kif24, Kif27, Kif2a, Kif3a, Kif5b, Kif5c, Kif6, Kif7, Kifbp, Kifc2, Kin, Kirrel2, Kirrel3, Kiss1r,
Kit, Klc1, Klc2, Klf13, Klf2, Klf3, Klf7, Klhdc10, Klhdc4, Klhdc7a, Klhdc8b, Klhl11, Klhl13, Klhl17, Klhl18, Klhl24, Klhl3, Klhl36, Klhl5, Klhl8, Klk10, Klk1b22, Klk1b26, Klk1b3, Klk1b9,
Klk8, Klra4, Klra5, Klra7, Klra9, Klrb1, Klre1, Klri2, Kmo, Kmt2a, Kmt2b, Kmt2d, Kmt5b, Kmt5c, Kndc1, Knl1, Knop1, Knstrn, Kntc1, Kplce, Kpna1, Kpna2, Kpna6, Kpna7, Kpnb1,
Krabd3, Krcc1, Kremen1, Krit1, Krr1, Krt10, Krt27, Krt28, Krt35, Krt73, Krt75, Krt88, Krt9, Krtap1-3, Krtap1-5, Krtap10-27, Krtap10-34, Krtap13-1, Krtap13-22, Krtap15-1, Krtap16-3, Krtap19-4, Krtap2-22, Krtap20-20, Krtap22-2,
Krtap24-1, Krtap28-10, Krtap31-1, Krtap31-2, Krtap4-26, Krtap4-6, Krtap5-4, Krtap9-20, Krtcap3, Ksr1, Ksr2, Ktn1, Kxd1, L2hgdh, L3mbtl2, Lama5, Lamb1, Lamb3, Lamc2, Lamtor2, Lamtor3, Lancl2, Lap3, Laptm4b, Large1,
Large2, Larp1, Larp1b, Larp4, Larp4b, Lars2, Lasp1, Lats1, Lbr, Lbx2, Lca5, Lce1m, Lce3e, Lce3f, Lce6a, Lck, Lclat1, Lcmt1, Lcn3, Lcn6, Lcorl, Lctl, Ldhal6b, Ldhd, Ldlrad2,
Ldlrad3, Ldlrap1, Lefty1, Lekr1, Lemd1, Lepr, Leprotl1, Letm1, Lgals3bp, Lgals4, Lgals8, Lgalsl, Lgalslb, Lgmn, Lgr4, Lhcgr, Lhfpl3, Lhfpl6, Lhx4, Lhx9, Lig1, Lig3, Lig4, Lilra6, Limch1,
Limk1, Limk2, Lims1, Lims2, Lin54, Lin7a, Lin7b, Lin9, Lingo1, Lins1, Lipa, Lipf, Lipm, Lipn, Lipt2, Litaf, Lix1, Lix1l, Llgl2, Llph, Lman2l, Lmbr1, Lmf2, Lmln, Lmna,
Lmnb1, Lmo7, Lmod3, Lnpk, Lnx1, Lnx2, Lonrf1, Lonrf2, Loricrin, Loxhd1, Lpar2, Lpar5, Lpcat2, Lpcat2b, Lpcat3, Lpcat4, Lpin2, Lpl, Lpo, Lpp, Lrba, Lrch2, Lrcol1, Lrig1, Lrig2,
Lrit1, Lrmda, Lrp1, Lrp11, Lrp1b, Lrp8, Lrpap1, Lrpprc, Lrrc20, Lrrc23, Lrrc27, Lrrc3, Lrrc37, Lrrc37a, Lrrc3b, Lrrc40, Lrrc41, Lrrc42, Lrrc45, Lrrc47, Lrrc49, Lrrc4c, Lrrc52, Lrrc57, Lrrc61,
Lrrc66, Lrrc69, Lrrc71, Lrrc72, Lrrc74a, Lrrc75a, Lrrc8a, Lrrc8c, Lrrc9, Lrrd1, Lsamp, Lsm1, Lsm12, Lsm4, Lsm5, Lsm6, Lsp1, Lss, Lst1, Lta, Ltb4r1, Ltbp2, Ltbp4, Luc7l, Luc7l2,
Luc7l3, Luzp1, Ly6e, Ly6g6c, Ly6g6f, Ly6g6g, Ly75, Ly9, Lyar, Lyg1, Lyn, Lypd1, Lypd10, Lypd11, Lypd6b, Lypd8l, Lypla1, Lypla2, Lyrm4, Lyrm7, Lyset, Lysmd3, Lyz1, Lyzl6, Lztr1,
Lzts1, Macc1, Maco1, Mad1l1, Maea, Maf1, Mafa, Maff, Mag, Magi2, Magohb, Mal, Mal2, Mall, Man1b1, Man2a1, Man2b2, Manba, Manf, Mansc1, Map10, Map1a, Map2, Map2k1, Map2k3,
Map2k4, Map2k6, Map2k7, Map3k1, Map3k12, Map3k14, Map3k19, Map3k3, Map3k5, Map3k8, Map4, Map4k2, Map4k3, Map4k5, Map6d1, Mapk1, Mapk10, Mapk14, Mapk3, Mapk6, Mapk8ip1, Mapk8ip3, Mapkap1, Mapkapk2, Mapkapk3,
Mapkapk5, Mapre3, Mapt, Marchf1, Marchf10, Marchf2, Marchf4, Marchf5, Marchf7, Marchf8, Marco, Mark2, Mark3, Mars1, Marveld1, Mas1, Maskbp3, Mast1, Mast2, Mastl, Matk, Mbd2, Mbd3, Mbd5, Mbnl1,
Mboat4, Mboat7, Mbp, Mbtd1, Mbtps2, Mc2r, Mcc, Mcf2l, Mcm10, Mcm3, Mcm3ap, Mcm6, Mcm7, Mcm8, Mcmbp, Mcoln1, Mcoln3, Mcph1, Mcrip1, Mcrs1, Mctp1, Mctp2, Mdfic, Mdh1, Mdn1,
Me1, Me3, Meak7, Mecr, Med1, Med13, Med13l, Med14, Med15, Med16, Med19, Med22, Med24, Med30, Med31, Med6, Med7, Med8, Medag, Mef2c, Mef2d, Megf11, Megf8, Mei1, Mei4,
Meioc, Meis1, Meis2, Meis3, Men1, Mepce, Mest, Metap1, Metap2, Metrnl, Mettl1, Mettl16, Mettl18, Mettl2, Mettl21a, Mettl21e, Mettl22, Mettl23, Mettl25b, Mettl26, Mettl27, Mettl3, Mettl8, Mfap1a, Mfap1b,
Mfap2, Mfap3l, Mfap5, Mff, Mfge8, Mfhas1, Mfsd2a, Mfsd6, Mga, Mgat1, Mgat2, Mgat4a, Mgat4c, Mgat4d, Mgat4e, Mgat4f, Mgst1, Mia2, Mia3, Mib1, Mib2, Mical1, Mical3, Micu1, Micu3,
Mid1, Mideas, Midn, Mief2, Mier1, Mif, Miga1, Miga2, Miip, Mindy1, Mindy3, Mindy4, Mink1, Mipol1, Mis18bp1, Misfa, Mkks, Mkln1, Mknk1, Mkrn1, Mks1, Mkx, Mlc1, Mlf2, Mlip,
Mlkl, Mllt1, Mllt10, Mlxipl, Mmadhc, Mmgt2, Mmp11, Mmp19, Mmp27, Mms19, Mms22l, Mndal, Mnt, Mob3c, Mobp, Mocs1, Mog, Mogat1, Mogat2, Mon2, Morc3, Morc4, Morf4l1, Morf4l2, Morn1,
Morn2, Morn3, Morn4, Mosmo, Moxd1, Mpc1, Mpdu1, Mpdz, Mpi, Mplkip, Mpnd, Mpp4, Mpp7, Mppe1, Mpped1, Mprip, Mpv17l2, Mpz, Mpzl1, Mpzl3, Mras, Mrc2, Mre11a, Mrfap1, Mrgbp,
Mrgpra9, Mrgprf, Mri1, Mrnip, Mroh1, Mroh2a, Mroh3, Mroh8, Mrpl11, Mrpl13, Mrpl18, Mrpl20, Mrpl24, Mrpl30, Mrpl33, Mrpl38, Mrpl46, Mrpl47, Mrpl54, Mrpl58, Mrps10, Mrps11, Mrps16, Mrps18a, Mrps18c,
Mrps21, Mrps25, Mrps27, Mrps5, Mrps9, Mrrf, Mrtfa, Mrtfb, Ms4a10, Ms4a12, Ms4a18, Ms4a19, Ms4a6b, Ms4a7, Ms4a8a, Msantd1, Msantd2, Msantd5f6, Msgn1, Msh3, Msh5, Msi1, Msi2, Msl1, Msl3,
Msmb, Msmo1, Msmp, Mst1r, Mt-Cyb, Mt1, Mt4, Mta2, Mtarc2, Mtch1, Mtch2, Mtcl1, Mtcl2, Mtco1, Mtdh, Mterf2, Mterf3, Mtf2, Mtfmt, Mtfp1, Mtfr2, Mtg2, Mthfd1, Mthfd1l, Mthfd2,
Mthfr, Mtif2, Mtif3, Mtln, Mtmr10, Mtmr12, Mtmr14, Mtmr3, Mtnap1, Mtnd1, Mtnd2, Mtnd5, Mtnd6, Mto1, Mtrex, Mtrf1, Mtrf1l, Mtss2, Mtus1, Mtx2, Muc1, Muc19, Muc2, Muc20, Muc21,
Muc5b, Muc6, Mucl2, Mus81, Mutyh, Mvb12a, Mvb12b, Mvd, Mxd4, Mxi1, Myb, Mybbp1a, Mybpc1, Mycbp2, Mycl, Myef2, Myg1, Myh10, Myh14, Myh2, Myh3, Myh4, Myh9, Myl12a, Myl2,
Myl9, Mylk2, Mylpf, Myo10, Myo18a, Myo1b, Myo1g, Myo1h, Myo3a, Myo6, Myo9a, Myocd, Myocos, Myog, Myom1, Myom2, Myoz1, Myrip, Myt1, Mzb1, N4bp1, N4bp2, N4bp2l1, Naa12, Naa15,
Naa16, Naa20, Naa30, Naa35, Naaa, Naaladl1, Nab2, Nabp1, Nabp2, Nacc1, Nacc2, Nadk2, Nae1, Naf1, Nagpa, Naip1, Naip2, Nanog, Nanp, Nans, Nasp, Nat10, Nat2, Nat8f2, Nat8f4,
Nat8l, Natd1, Nav2, Naxd, Naxe, Nbas, Nbea, Nbeal1, Nbeal2, Nbr1, Ncam2, Ncapd2, Ncapg, Ncaph, Ncbp1, Nccrp1, Nceh1, Ncf4, Nck2, Nckap1, Nckap5, Nckap5l, Ncoa1, Ncoa2, Ncoa5,
Ncoa6, Ncoa7, Ncor2, Ndc1, Ndel1, Ndfip1, Ndfip2, Ndor1, Ndrg2, Ndrg4, Ndst1, Ndst3, Ndst4, Ndufa1, Ndufa10, Ndufa13, Ndufa5, Ndufa8, Ndufab1, Ndufaf1, Ndufb2, Ndufb5, Ndufb7, Ndufb8, Ndufc1,
Ndufc2, Ndufs1, Ndufs2, Ndufs3, Ndufs4, Neb, Nebl, Necab3, Necap1, Necap2, Nectin1, Nectin3, Nedd1, Nedd4, Neil3, Nek2, Nek3, Nek8, Nelfb, Nelfcd, Nell2, Nemf, Net1, Neto2, Neu2,
Neurl3, Nexn, Nf2, Nfat5, Nfatc3, Nfatc4, Nfe2l1, Nfib, Nfic, Nfkb1, Nfkbid, Nfkbiz, Nfrkb, Nfx1, Nfya, Nfyb, Nfyc, Ngly1, Nhej1, Nherf4, Nhp2, Nhsl2, Niban1, Niban2, Niban3,
Nif3l1, Nim1k, Nin, Ninj1, Nipa2, Nipbl, Nipsnap2, Nisch, Nkain1, Nkain4, Nkap, Nkapl, Nktr, Nkx2-4, Nkx2-9, Nkx6-2, Nlrc3, Nlrp3, Nlrp4e, Nlrp5, Nlrp9a, Nlrp9b, Nlrx1, Nmbr, Nmd3,
Nme1, Nme2, Nme4, Nme7, Nme8, Nmnat2, Nmt1, Nmur2, Nnat, Noa1, Noazfp, Nob1, Noc2l, Nod1, Nodal, Nol11, Nol4, Nol4l, Nom1, Nomo1, Nono, Nop14, Nop53, Nop58, Nos1ap,
Nos3, Notch1, Nox3, Noxo1, Noxred1, Npat, Npb, Npdc1, Npepps, Npff, Nphp1, Nphp3, Nphp4, Npl, Nploc4, Npm1, Npnt, Nppc, Npr1, Npr2, Nprl3, Nptn, Nptx1, Nptxr, Npy5r,
Nr1h3, Nr1h4, Nr1h5, Nr2c1, Nr2c2, Nr2c2ap, Nr2e1, Nr2f1, Nr3c2, Nr4a2, Nr5a1, Nr6a1, Nradd, Nrap, Nrbp1, Nrdc, Nrde2, Nrf1, Nrg2, Nrg4, Nrgn, Nrl, Nrm, Nrros, Nrsn1,
Nrsn2, Nrxn1, Nrxn2, Nrxn3, Nsd1, Nsd2, Nsd3, Nsf, Nsfl1c, Nsl1, Nsmaf, Nsmce1, Nsmce4a, Nsmf, Nsun2, Nsun4, Nsun5, Nt5c2, Nt5dc1, Nt5dc3, Ntf5, Ntpcr, Nuak2, Nucb1, Nucb2,
Nudcd3, Nudt1, Nudt13, Nudt14, Nudt17, Nudt19, Nudt3, Nudt5, Nudt9, Nuf2, Nufip2, Numbl, Nup153, Nup160, Nup188, Nup205, Nup210, Nup210l, Nup214, Nup35, Nup43, Nup50l, Nup54, Nup85, Nup88,
Nutf2, Nutm1, Nutm2, Nvl, Nwd1, Nxf1, Nxn, Nxpe4, Nxt1, Oard1, Oas2, Oas3, Oasl1, Oaz1, Oaz2, Obox6, Obp2a, Obscn, Obsl1, Oc90, Ocel1, Ociad2, Ocm, Odad1, Odad3,
Odf1, Odf2l, Ogfod1, Ogg1, Olah, Olfm2, Olfr403, Olig2, Olr1, Oma1, Omg, Onecut1, Onecut3, Oog3, Oosp3, Opa1, Opcml, Oplah, Opn1mw, Opn3, Oprk1, Oprl1, Or10aa3, Or10ad1c, Or10ag54,
Or10ak11, Or10ak14, Or10ak16, Or10ak9, Or10al2, Or10d1, Or10g1, Or10g6, Or10g9b, Or10j2, Or10q1, Or10q12, Or10v5, Or10v9, Or10w1, Or11g25, Or12d15, Or12e10, Or12j3, Or13a18, Or13a20, Or13a22, Or13a26, Or13c3, Or13c7c,
Or13j1, Or13l2, Or13n4, Or13p10, Or13p3, Or13p5, Or14a256, Or14c40, Or1e19, Or1e21, Or1e35, Or1f19, Or1j14, Or1j16, Or1j17, Or1j4, Or1l8, Or1n1b, Or1o1, Or1p1, Or1p1c, Or1q1, Or1x2, Or1x6, Or2a5,
Or2a56, Or2ag15, Or2ag17, Or2ag19, Or2av9, Or2bd2, Or2h1, Or2h2, Or2j3, Or2k2, Or2n1, Or2n1b, Or2n1d, Or2n1e, Or2p2, Or2t26, Or2y1, Or2y16, Or2y17, Or2y1f, Or2y3, Or2z8, Or3a10, Or3a1d, Or4a15,
Or4a67, Or4a70, Or4a74, Or4a76, Or4a77, Or4a80, Or4a81, Or4c100, Or4c103, Or4c112, Or4c12, Or4c126, Or4c127, Or4c15, Or4c31, Or4c35, Or4c3d, Or4c99, Or4d1, Or4d10, Or4f47, Or4f56, Or4g16, Or4g17, Or4g7,
Or4k2, Or4k47, Or4k6, Or4l1, Or4p19, Or4s2, Or51a10, Or51a43, Or51a7, Or51af1, Or51f1, Or51f1e, Or51f23, Or51g1, Or51l1, Or51l14, Or52b1, Or52b2, Or52b4i, Or52e15, Or52e2, Or52h2, Or52h7, Or52l1, Or52m1,
Or52n2c, Or52s1b, Or52x1, Or52z14, Or55b10, Or55b3, Or56b1, Or56b2, Or5a1, Or5ac15, Or5ac25, Or5ak24, Or5an11, Or5ap2, Or5b104, Or5b107, Or5b124, Or5b98, Or5be3, Or5d14, Or5d18, Or5d35, Or5d45, Or5e1, Or5j3,
Or5k14, Or5k16, Or5k17, Or5k1b, Or5m10, Or5m3, Or5m3b, Or5m5, Or5m8, Or5p5, Or5p53, Or5p55, Or5p64, Or5p76, Or5p79, Or5p80, Or5t15, Or5t17, Or5t18, Or5w13, Or5w18, Or5w1b, Or5w20, Or5w22, Or6c1b,
Or6c209, Or6c33, Or6c35, Or6c66, Or6c6c, Or6d15, Or6f2, Or6p1, Or6z1, Or7a40, Or7a42, Or7c19, Or7c70, Or7d9, Or7g19, Or7g32, Or7g35, Or7h8, Or8b12, Or8b12b, Or8b1c, Or8b3, Or8b35, Or8b36, Or8b37,
Or8b38, Or8b39, Or8b3b, Or8b41, Or8b42, Or8b46, Or8b47, Or8b50, Or8b51, Or8b52, Or8b54, Or8b55, Or8b56, Or8b57, Or8b9, Or8c11, Or8c13, Or8c15, Or8c16, Or8d1, Or8d23, Or8g19, Or8g24, Or8g28, Or8g4,
Or8g55, Or8h7, Or8j3b, Or8j3c, Or8k18, Or8k25, Or8k30, Or8k33, Or8k3b, Or8k53, Or8s16, Or8s5, Or8u10, Or9a4, Or9g3, Or9g8, Or9i14, Or9i1b, Or9m1, Or9r7, Or9s15, Or9s18, Orai2, Orc1, Orc2,
Orc3, Orc4, Ormdl3, Os9, Osbp2, Osbpl10, Osbpl1a, Osbpl2, Osbpl3, Osbpl5, Osbpl9, Oscp1, Oser1, Osgep, Osgepl1, Osgin1, Osgin2, Osr1, Ostc, Otogl, Otol1, Otop2, Otub1, Otud3, Otud4,
Otud7a, Ovch2, Ovgp1, Oxa1l, Oxct1, Oxct2b, Oxnad1, Oxr1, Oxsr1, P2rx2, P2ry12, P3h2, P3h3, P3h4, P3r3urf, P4ha2, P4ha3, Pa2g4, Pabir1, Pabpc1, Pabpc4, Pabpn1, Pacc1, Pacrgl, Pacs2,
Pacsin2, Paf1, Pafah1b1, Pafah1b3, Pafah2, Pag1, Pagr1a, Paics, Pak2, Pak5, Pakap, Palld, Palm3, Pals2, Pam, Pam16, Pan2, Pan3, Pank4, Panx1, Panx2, Paox, Papola, Papolb, Papolg,
Pappa, Pappa2, Papss1, Papss2, Paqr4, Paqr6, Paqr7, Paqr8, Pard3, Pard6a, Pard6g, Parg, Park7, Parl, Parp10, Parp11, Parp2, Parp9, Parva, Parvg, Pask, Pate14, Pate2, Pate5, Pate8,
Patj, Patz1, Pax5, Pax6, Pax8, Paxbp1, Paxip1, Pbld1, Pbld2, Pbrm1, Pbx1, Pbx3, Pbx4, Pcbd2, Pcbp4, Pcca, Pccb, Pcdh12, Pcdh15, Pcdh18, Pcdh7, Pcdh8, Pcdh9, Pcdha11, Pcdha3,
Pcdha5, Pcdhb1, Pcdhb20, Pcdhb3, Pcdhga10, Pcdhga3, Pcdhga4, Pcdhga6, Pcdhga7, Pcdhgb1, Pcdhgb6, Pcdhgc5, Pced1a, Pcgf1, Pcgf2, Pcgf3, Pclaf, Pclo, Pcmt1, Pcmtd1, Pcmtd2, Pcna, Pcnp, Pcnt, Pcnx2,
Pcnx3, Pcnx4, Pcolce, Pcsk4, Pcsk7, Pcyox1, Pcyox1l, Pcyt2, Pdap1, Pdc, Pdcd6ip, Pdcl2, Pde10a, Pde11a, Pde4b, Pde4c, Pde4d, Pde6a, Pde6b, Pde6g, Pde7a, Pde7b, Pde8a, Pde8b, Pde9a,
Pdgfra, Pdia2, Pdia3, Pdk1, Pdk2, Pdlim2, Pdlim7, Pdp2, Pdrg1, Pds5a, Pds5b, Pdss2, Pdxdc1, Pdxp, Pdzd2, Pdzd7, Pdzd8, Pdzk1ip1, Pdzph1, Pea15a, Pear1, Pebp4, Pecam1, Pef1, Peli1,
Peli3, Pelp1, Pemt, Pepd, Per1, Per3, Pes1, Pet100, Pex1, Pex11a, Pex11b, Pex11g, Pex26, Pex5, Pex5l, Pex6, Pf4, Pfas, Pfdn5, Pfdn6, Pfkfb1, Pfkfb2, Pfkfb4, Pfkp, Pfn2,
Pgam5, Pgap2, Pgap4, Pgap6, Pgbd5, Pgghg, Pgk1, Pgls, Pgm2, Pgp, Pgpep1, Pgr, Pgs1, Phactr1, Phactr2, Phactr3, Phactr4, Phb2, Phc2, Phf10, Phf12, Phf14, Phf19, Phf2, Phf20,
Phf21a, Phf21b, Phf24, Phf3, Phf8, Phgdh, Phip, Phkb, Phlda1, Phldb1, Phldb2, Phlpp2, Phospho1, Phrf1, Phtf1, Phtf2, Phxr2, Phyhd1, Phyhipl, Phykpl, Pi16, Pi4k2a, Pi4ka, Pi4kb, Pianp,
Pias3, Picalm, Pick1, Pid1, Piezo1, Piezo2, Piga, Pigb, Pigk, Pigo, Pigp, Pigq, Pigs, Pigt, Pigu, Pigv, Pih1d1, Pik3c2g, Pik3cd, Pik3ip1, Pik3r2, Pik3r4, Pin1, Pin1rt1, Pip,
Pip4k2c, Pip4p1, Pip5k1c, Pip5kl1, Pipox, Pisd, Pitpna, Pitpnc1, Pitpnm1, Pitpnm2, Pitpnm3, Pja2, Pkib, Pkmyt1, Pkn1, Pkn2, Pkn3, Pknox1, Pknox2, Pkp3, Pkp4, Pla1a, Pla2g12a, Pla2g12b, Pla2g4b,
Pla2g4f, Pla2g5, Plaa, Plaat1, Plaat3, Plac8, Plagl1, Plagl2, Plat, Plaur, Plb1, Plcb2, Plcb4, Plcg2, Plch2, Plcl1, Plec, Plekha1, Plekha2, Plekha3, Plekha6, Plekha7, Plekha8, Plekhb1, Plekhg4,
Plekhg5, Plekhg6, Plekhh3, Plekhm1, Plekhm2, Plekhm3, Plekhs1, Plgrkt, Plin1, Plin5, Plk3, Pllp, Plod2, Plod3, Plpp2, Plpp6, Plpp7, Plppr3, Plrg1, Pls1, Plscr1, Plscr2, Plxna3, Plxnb1, Plxnb2,
Plxnc1, Plxnd1, Pmepa1, Pmf1, Pml, Pmm1, Pmp2, Pmpca, Pmpcb, Pms2, Pnisr, Pnkd, Pnlip, Pnliprp2, Pnma8b, Pnpo, Pnpt1, Poc1b, Podn, Pof1b, Poglut1, Pola1, Pola2, Pold3, Poldip3,
Pole, Polg, Polg2, Poli, Poll, Polm, Poln, Polq, Polr1b, Polr1c, Polr2a, Polr2f, Polr2j, Polr2m, Polr3c, Polr3f, Polr3gl, Polr3k, Pom121l12, Pomc, Pomgnt1, Pomk, Pomp, Pomt1, Pon2,
Pon3, Pop1, Popdc2, Popdc3, Por, Postn, Pot1a, Pou1f1, Pou2f1, Pou2f2, Pou4f1, Pou4f2, Pou5f1, Ppara, Ppard, Ppbp, Ppcdc, Ppcs, Ppef2, Ppfia1, Ppfia3, Ppfia4, Ppfibp1, Ppid, Ppif,
Ppig, Ppil2, Ppil4, Ppil6, Ppip5k2, Ppm1e, Ppm1g, Ppm1h, Ppm1l, Ppp1cc, Ppp1r10, Ppp1r12b, Ppp1r12c, Ppp1r13l, Ppp1r14b, Ppp1r15a, Ppp1r16b, Ppp1r18, Ppp1r1b, Ppp1r1c, Ppp1r35, Ppp1r36dn, Ppp1r37, Ppp1r3e, Ppp1r3g,
Ppp1r42, Ppp1r8, Ppp1r9a, Ppp1r9b, Ppp2r1a, Ppp2r2a, Ppp2r2b, Ppp2r2d, Ppp2r3a, Ppp2r3d, Ppp2r5a, Ppp2r5b, Ppp2r5c, Ppp3cb, Ppp3cc, Ppp3r1, Ppp4r3b, Ppp5c, Ppp6c, Ppp6r1, Ppp6r3, Pprc1, Ppt1, Pptc7, Ppwd1,
Prag1, Pramel22, Pramel31, Prc1, Prcc, Prdm15, Prdm16, Prdm4, Prdx2, Prdx6b, Prelid3b, Prepl, Prex1, Prg4, Prickle2, Prickle3, Prickle4, Prim1, Prim2, Prkab2, Prkaca, Prkacb, Prkag2, Prkag3, Prkar1b

Transcription factor: Dnmt3b (DNA methyltransferase 3B)
